GO term: protein O-linked glycosylation via N-acetylgalactosamine
Species: Bos taurus
Database: Gene Ontology annotations
Description: A glycoprotein biosynthetic process starting with the covalent linkage of an N-acetyl-galactosamine via an alpha-glycosidic bond to the oxygen atom of a serine or threonine side chain in a protein, which can be further elongated with the sequential addition of sugar units resulting in the formation of a protein O-linked glycan.
Identifier: GO:0016266
Synonyms: core O-glycan biosynthetic process; O-glycan processing; protein O-linked glycosylation via N-acetyl-galactosamine
Parent terms: is a protein O-linked glycosylation
Aspect: biological process
Evidence codes: IBA biological aspect of ancestor; IEA electronic annotation; ISS sequence or structural similarity

Genes annotated directly (3):
- GALNT6 (polypeptide N-acetylgalactosaminyltransferase 6): involved in, ISS
- GCNT1 (glucosaminyl (N-acetyl) transferase 1): involved in, IEA; ISS
- POMGNT1 (protein O-linked mannose N-acetylglucosaminyltransferase 1 (beta 1,2-)): involved in, ISS; IBA

Genes annotated directly: involved in, IEA (9):
GALNT16, GALNT10, GALNT3, GALNT2, GALNT1, GALNTL6, GALNT13, GALNT14, GALNT18
